beta-N-acetylhexosaminidase activity
Macaca mulatta, Gene Ontology annotations

Catalysis of the hydrolysis of terminal non-reducing N-acetyl-D-hexosamine residues in N-acetyl-beta-D-hexosaminides.

Identifier: GO:0004563
Parent terms: is a hexosaminidase activity
Aspect: molecular function
Evidence codes: IBA biological aspect of ancestor; IEA electronic annotation

Genes annotated directly (4):
- GM2A (ganglioside GM2 activator): enables, IEA
- HEXA (hexosaminidase subunit alpha): enables, IEA; IBA
- HEXB (hexosaminidase subunit beta): enables, IBA; IEA
- HEXD (hexosaminidase D): enables, IEA
